GO term: rod photoreceptor outer segment
Species: Sus scrofa
Database: Gene Ontology annotations
Description: The outer segment of a vertebrate rod photoreceptor that contains sealed membrane discs that are not connected to the ciliary membrane and containing rhodopsin photoreceptor proteins.
Identifier: GO:0120200
Parent terms: is a photoreceptor outer segment
Aspect: cellular component
Evidence codes: IBA biological aspect of ancestor; IEA electronic annotation

Genes annotated directly (4):
- RD3 (RD3 regulator of GUCY2D): located in, IEA
- SPATA7 (spermatogenesis associated 7): is active in, IBA
- ATP1A4 (ATPase Na+/K+ transporting subunit alpha 4): located in, IEA
- SLC24A1 (solute carrier family 24 member 1): located in, IEA
